Set: protein complex oligomerization (GO:0051259)
Species: Danio rerio
Database: FishEnrichr library GO Biological Process GeneRIF Predicted zscore
Set type: genes predicted for the term from their co-expression with genes already linked to it

Genes (45):
- msi2b (musashi RNA-binding protein 2b)
- hmcn2 (hemicentin 2)
- col12a1b (collagen, type XII, alpha 1b)
- col4a5 (collagen type IV alpha 5 chain)
- col2a1b (collagen, type II, alpha 1b)
- fbn3 (fibrillin 3)
- tcf7l2 (transcription factor 7 like 2)
- col1a1a (collagen, type I, alpha 1a)
- fgfr1a (fibroblast growth factor receptor 1a)
- col1a2 (collagen, type I, alpha 2)
- wnt5b (wingless-type MMTV integration site family, member 5b)
- lamb1a (laminin subunit beta 1a)
- atoh1a (atonal bHLH transcription factor 1a)
- lrp5 (low density lipoprotein receptor-related protein 5)
- dcc (DCC netrin 1 receptor)
- ep300b (EP300 lysine acetyltransferase b)
- tmem67 (transmembrane protein 67)
- prickle2b (prickle homolog 2b)
- igf2bp1 (insulin like growth factor 2 mRNA binding protein 1)
- frem2a (FRAS1 related extracellular matrix 2a)
- nhsl1b (NHS-like 1b)
- sox21a (SRY-box transcription factor 21a)
- gna11a (G protein subunit alpha 11a)
- itga8 (integrin subunit alpha 8)
- fras1 (Fraser extracellular matrix complex subunit 1)
- avd (avidin)
- irx3b (iroquois homeobox 3b)
- smarca4a (SWI/SNF related BAF chromatin remodeling complex subunit ATPase 4a)
- adgrg6 (adhesion G protein-coupled receptor G6)
- sparc (secreted protein, acidic, cysteine-rich (osteonectin))
- smyd5 (SMYD family member 5)
- col1a1b (collagen, type I, alpha 1b)
- nr4a3 (nuclear receptor subfamily 4, group A, member 3)
- sp9 (sp9 transcription factor)
- znfl1 (zinc finger-like gene 1)
- col4a6 (collagen, type IV, alpha 6)
- med12 (mediator complex subunit 12)
- col12a1a (collagen, type XII, alpha 1a)
- col18a1a (collagen type XVIII alpha 1 chain a)
- slc26a4 (solute carrier family 26 member 4)
- vwa2 (von Willebrand factor A domain containing 2)
- and1 (actinodin1)
- egfl6 (EGF like domain multiple 6)
- and2 (actinodin2)
- chd7 (chromodomain helicase DNA binding protein 7)
